Organism: Homo sapiens
Source: Human Protein Atlas

Genes (50):
ADGRB1, BTBD1, CAVIN4, CD164, CENPF, CHD2, COL19A1, COPRS, CSRP3, DPF3, EID2, EID2B, FLNB, FOXK1, FOXO4, FRG1, FXR1, HDGFL2, ID3, ITGB1, KMT5B, LBX1, MEGF10, MRTFB, MUSTN1,
MYF5, MYF6, MYMK, MYMX, MYOD1, MYOG, NPHS1, OR10J5, PAX3, PAX7, PAXBP1, PRR14, RIPOR2, SIRT1, SRPK3, TCF23, TMEM182, TWIST1, UNC45A, UNC45B, USP2, VAMP5, XBP1, ZFHX3, ZNF609

Gene class: Myogenesis
